GO term: GPI anchor metabolic process
Species: Drosophila melanogaster
Database: Gene Ontology annotations
Description: The chemical reactions and pathways involving glycosylphosphatidylinositol anchors, molecular mechanisms for attaching membrane proteins to the lipid bilayer of cell membranes. Structurally they consist of a molecule of phosphatidylinositol to which is linked, via the C-6 hydroxyl of the inositol, a carbohydrate chain. This chain is in turn linked to the protein through an ethanolamine phosphate group, the amino group of which is in amide linkage with the C-terminal carboxyl of the protein chain, the phosphate group being esterified to the C-6 hydroxyl of the terminal mannose of the core carbohydrate chain.
Identifier: GO:0006505
Synonyms: glycosylphosphatidylinositol metabolic process; glycosylphosphatidylinositol metabolism; GPI anchor metabolism
Parent terms: is a glycerophospholipid metabolic process; is a glycolipid metabolic process
Child terms with annotated genes: GPI anchor biosynthetic process (31)
Aspect: biological process
Evidence codes: IEA electronic annotation

Genes annotated directly: involved in, IEA (4):
- PIG-M (Phosphatidylinositol glycan anchor biosynthesis class M)
- PIG-Wa (Phosphatidylinositol glycan anchor biosynthesis class W a)
- PIG-Wb (Phosphatidylinositol glycan anchor biosynthesis class W b)
- PIG-X (Phosphatidylinositol glycan anchor biosynthesis class X)

Further genes annotated to more specific terms (27):
- Arv1 (ACAT-related protein required for viability 1)
- CG13978 (uncharacterized protein)
- CG15880 (uncharacterized protein)
- CG4907 (uncharacterized protein)
- CG5342 (uncharacterized protein)
- CG6790 (uncharacterized protein)
- CG7990 (uncharacterized protein)
- Mppe (Metallophosphoesterase)
- PGAP2 (Post-GPI attachment to proteins 2)
- PGAP3 (Post-GPI attachment to proteins 3)
- PGAP5 (Post-GPI attachment to proteins 5)
- PIG-A (Phosphatidylinositol glycan anchor biosynthesis class A)
- PIG-B (Phosphatidylinositol glycan anchor biosynthesis class B)
- PIG-C (Phosphatidylinositol glycan anchor biosynthesis class C)
- PIG-F (Phosphatidylinositol glycan anchor biosynthesis class F)
- PIG-G (Phosphatidylinositol glycan anchor biosynthesis class G)
- PIG-H (Phosphatidylinositol glycan anchor biosynthesis class H)
- PIG-K (Phosphatidylinositol glycan anchor biosynthesis class K)
- PIG-L (Phosphatidylinositol glycan anchor biosynthesis class L)
- PIG-N (Phosphatidylinositol glycan anchor biosynthesis class N)
- PIG-O (Phosphatidylinositol glycan anchor biosynthesis class O)
- PIG-P (Phosphatidylinositol glycan anchor biosynthesis class P)
- PIG-Q (Phosphatidylinositol glycan anchor biosynthesis class Q)
- PIG-S (Phosphatidylinositol glycan anchor biosynthesis class S)
- PIG-U (Phosphatidylinositol glycan anchor biosynthesis class U)
- PIG-V (Phosphatidylinositol glycan anchor biosynthesis class V)
- PIG-Z (Phosphatidylinositol glycan anchor biosynthesis class Z)
